Relations of Homo sapiens ATF7 in MSigDB transcription factor motif sets, through Pathway Commons

ATF7 has its expression controlled by E2F1; FOXF2; FOXJ2; FOXO4; LEF1; MAZ; NR3C1; PAX4; SRY; VDR.